# positive regulation of circadian rhythm (GO:0042753)

Organism: Drosophila melanogaster
Source: FlyEnrichr library GO Biological Process 2018
Set type: genes annotated to a Gene Ontology biological process

Genes (21):
- Acer (Angiotensin-converting enzyme-related)
- bgm (bubblegum)
- BTBD9 (BTB (POZ) domain containing 9)
- ctrip (circadian trip)
- cue (cueball)
- Dh31 (Diuretic hormone 31)
- EcR (Ecdysone receptor)
- Ets96B (Ets96B)
- Hk (Hyperkinetic)
- hll (heimdall)
- homer (homer)
- Ih (I[[h]] channel)
- mld (molting defective)
- Oamb (Octopamine receptor in mushroom bodies)
- Pdf (Pigment-dispersing factor)
- qvr (quiver)
- rho-5 (rhomboid-5)
- Sh (Shaker)
- Shab (Shaker cognate b)
- SIFa (SIFamide)
- wake (wide awake)
